Organism: Homo sapiens
Source: Harmonizome dataset GAD Gene-Disease Associations
Set type: disease
Association: gene-disease associations curated from genetic association studies
Measurement: genetic association by data aggregation from genome-wide association and other genetic association studies

Genes (13):
- DDR1 (discoidin domain receptor tyrosine kinase 1)
- AGT (angiotensinogen)
- MBL2 (mannose binding lectin 2)
- TGFB1 (transforming growth factor beta 1)
- HLA-DQB1 (major histocompatibility complex, class II, DQ beta 1)
- GNB3 (G protein subunit beta 3)
- ACE (angiotensin I converting enzyme)
- HLA-B (major histocompatibility complex, class I, B)
- IL6 (interleukin 6)
- HLA-DRB1 (major histocompatibility complex, class II, DR beta 1)
- FCGR3B (Fc gamma receptor IIIb)
- AGTR1 (angiotensin II receptor type 1)
- TNF (tumor necrosis factor)

Set: glomerulonephritis, iga; iga glomerulonephritides
disease cluster belonging to disease group renal (Genetic Association Database)
